diffuse midline glioma, H3 K27-altered
Homo sapiens, Alliance of Genome Resources disease annotations

A histone mutated tumor that is characterized by loss of histone H3 p.K28me3 (K27me3) methylation and located throughout the midline structures of the central nervous system. Methylation loss may be due to p.K28M (K27M) mutation in one of the histone H3 isoforms (H3.1, H3.2, or H3.3), overexpression of EZHIP, or mutation of the EGFR gene.

Identifier: DOID:0080684
Parent terms: is a high grade glioma
Evidence codes: IEA electronic annotation

Associated genes (5):
- H3-3A (H3.3 histone A): implicated via orthology, IEA based on His3.3A (Dme)
- H3-3B (H3.3 histone B): implicated via orthology, IEA based on His3.3A (Dme)
- H3-5 (H3.5 histone): implicated via orthology, IEA based on His3.3A (Dme)
- VGLL2 (vestigial like family member 2): implicated via orthology, IEA based on vg (Dme)
- VGLL3 (vestigial like family member 3): implicated via orthology, IEA based on vg (Dme)
